Organism: Homo sapiens
Source: miEAA, NPInter precursor

microRNAs (1):
hsa-mir-206

microRNA set: RP11-10L12.4
